# ARHGAP10

Organism: Homo sapiens
Source: miEAA, miRTarBase mature

microRNAs (2):
hsa-miR-214-3p, hsa-miR-17-5p
